ESRRB (estrogen related receptor beta)
Homo sapiens, ChEA3 tissue library, adipose

Content: genes co-expressed with the factor in samples of this tissue

Co-expressed genes (300):
SLC5A6, GIPR, TMEM120A, TECR, SHMT1, MTARC2, ACO2, SLC25A35, SLC27A3, HYAL1, CS, ATP5F1B, RP11-299H22.3, FAM219B, USH1C, HADH, SCRN2, THEM6, PHLDA3, LDHD, CIDEC, PPP1R1B, COL5A3, ZBTB7B, AIFM1,
ADORA1, MMP15, PRKACA, PARP3, DGAT1, IDH3B, GPT, SLC35A4, CDH22, DBI, ACAA1, ACADVL, PDHA1, MAPK11, ECHS1, ECH1, OPLAH, STBD1, AZGP1P1, NXNL1, RPSAP70, SERPINB6, SLC22A12, CYB5A, AZGP1,
UQCC3, MCCC1, SLC25A10, TXN2, DHRS11, GPT2, SIRT2, NDUFS2, TP53I13, GPD1, MLX, HSD17B10, PC, AGPAT2, MOCS1, UQCRC2, SLC25A6, EFNB1, C14orf180, ACAD11, C6orf136, FOXRED1, BCAP31, STPG3, PRDX2,
ALOX15P2, COX4I1, SLC6A8, MPC1, ALDH1L1, NAPRT, RAB1B, CAMK1, IVD, CDKN2C, MRPL38, TMEM143, TKT, GPER1, SYNGR2, SLC2A4, MCCC2, SLC6A13, FPGS, PHYHD1, ECHDC3, UBXN1, NMUR1, PIP4P1, RP11-348A7.1,
SUCLG1, H2AJ, NDUFV1, GYS1, ACOT2, YBX2, AIFM2, MRPS18B, MECR, ACLY, LBHD1, AQP2, RMDN3, NPR1, MRPL24, NAPA, CLUH, CES2, IMMT, ABCD1, NFU1, SUOX, SDHA, PCBD1, FABP5,
ABHD14B, PNPLA2, MTHFD1, CH17-224D4.2, CH507-236L23.4, ACADS, NANOGP3, IGLV3-1, DHRS4, IQSEC3, SLC25A23, SREBF1, MRAP, MMP24OS, LYNX1, MT-ND4L, ATP5MG, EFS, STAT5A, RP5-862K6.4, PRRT4, IGHV3-63, BLCAP, DHPS, CEBPA,
FABP5P7, GCSH, AOC2, MDH2, PEBP1, CH17-262H11.1, IGHM, BOK, ZNF385A, DCXR, NAT8, ARL2, CRAT, CYP4F32P, AUP1, GRINA, AOC3, GRAP, LAMTOR1, TMBIM1, NDUFA6, AK2, FASN, EIF3K, KLHL10,
GSTK1, GCDH, NLRX1, PLIN5, CYP4F29P, ANKRD35, UGT1A9, AKT1, GGCT, UMODL1, RAB20, PHB1, EXOC3L1, FABP1, CSAD, TMCO4, HDAC11, TRAP1, DECR1, IGKV1-16, SYN2, NDUFA8, MAPRE3, CNTFR, ATP6V0E2,
ATP5PF, RTN4RL1, PGM1, IGLV3-22, PSMD8, NUDT14, PREB, ELP5, UQCRH, ISOC1, CHCHD10, COX6B1, KLC4, NATD1, PPP1R16A, IDH3G, SLC66A2, ALDH3B2, MRPL10, RILP, HEBP2, GRHPR, PYGM, CCDC106, ZBED3,
MT-CO2, RETSAT, MRPS25, CYP4F35P, RP11-261C10.7, SDHB, NPHS2, CDK2AP2, SEPHS2, POLR2E, CDH16, IGKV1D-37, REPIN1, BPHL, TIMP4, MRPL35, ADIPOQ, CYC1, PRELID2P1, STOM, HINT2, COASY, ATPAF1, EVPLL, SLC25A11,
MADCAM1, DUS1L, GJA4, FAHD2A, STK39, DUSP15, QDPR, HMGN3, ACOX2, ALDH9A1, ATP6V1E1, IGKV1D-8, IMPDH1, MPND, MGST3, MLF2, ADCK1, COX5A, GPD1L, SLC22A6, RP1, NDUFB9, NDUFC2, HDHD5, MTND4P20,
IFI27L1, IGHJ2, IGLV3-9, ARL6IP4, FAM89A, FAH, SMDT1, ZBTB45P2, MTARC1, SERPINI1, COQ9, ABHD14A, SCGN, SLC25A1, COQ6, PLA2G6, SDR39U1, FUNDC2, SLC19A1, SERPINF1, TREX1, C20orf96, TMEM11, PYCR2, NDUFB8
